Other glycan degradation
Mus musculus, miEAA, KEGG mature

microRNAs (49):
mmu-miR-124-3p, mmu-miR-666-3p, mmu-let-7b-5p, mmu-miR-466p-5p, mmu-miR-1198-5p, mmu-miR-466d-3p, mmu-miR-297b-3p, mmu-miR-376c-3p, mmu-miR-3106-5p, mmu-miR-466a-5p, mmu-miR-493-3p, mmu-miR-466e-3p, mmu-miR-466f-5p, mmu-miR-669f-3p, mmu-miR-199b-3p, mmu-miR-466d-5p, mmu-miR-24-3p, mmu-miR-709, mmu-miR-297a-5p, mmu-miR-297c-5p, mmu-miR-590-3p, mmu-miR-1188-5p, mmu-miR-1194, mmu-miR-323-5p, mmu-miR-467g,
mmu-miR-466e-5p, mmu-miR-466i-5p, mmu-miR-466n-3p, mmu-miR-15a-5p, mmu-miR-199a-3p, mmu-miR-26a-5p, mmu-miR-7b-5p, mmu-miR-466l-5p, mmu-miR-511-3p, mmu-miR-1187, mmu-miR-466f, mmu-miR-3471, mmu-miR-876-5p, mmu-miR-1839-5p, mmu-miR-466k, mmu-miR-297b-5p, mmu-miR-466q, mmu-miR-466a-3p, mmu-miR-3108-5p, mmu-miR-546, mmu-miR-298-5p, mmu-miR-3102-5p, mmu-miR-669m-3p, mmu-miR-713
